Organism: Danio rerio
Source: ZFIN single-gene phenotypes, by affected structure or process
Aspect: molecular function

Genes whose perturbation gives this phenotype (1):
- fut8a (fucosyltransferase 8a (alpha (1,6) fucosyltransferase)): (disrupted) AB + MO1-fut8a ZDB-PUB-101115-20

Phenotype: alpha-(1->6)-fucosyltransferase activity
Catalysis of the transfer of an L-fucosyl group from GDP-beta-L-fucose to an acceptor molecule to form an alpha-(1->6) linkage.
Identifier: GO:0046921
Synonyms: alpha(1,6)-fucosyltransferase activity; alpha-(1,6)-fucosyltransferase activity; alpha-1,6-fucosyltransferase activity
Parent terms: is a fucosyltransferase activity
